# ZNF331 (zinc finger protein 331)

Organism: Homo sapiens
Source: ChEA3 tissue library, prostate
Content: genes co-expressed with the factor in samples of this tissue

Co-expressed genes (300):
FOSB, SLC2A3, ENOSF1, ZFP36, REV3L, NR4A3, EGR3, CFLAR, NPIPB4, MPDZ, ANKRD36, GPRASP1, ARID1B, GTF2IRD2, PCSK7, RP11-437B10.1, AC009060.1, CRISPLD2, PER2, RP11-631M6.3, ACOT11, NR4A2, ZNF841, ATXN3, BAZ2B,
AC073333.1, VMP1, AOPEP, AHI1, SMG1P7, SLC25A27, ADAMTS4, ZNF333, DMD, ZNF814, AP000347.2, SYNE1, WTIP, CCDC125, NKTR, ZNF875, FGF13, PLEKHA5, POLR2J3, SECISBP2, SMG6, STAG3, PIEZO2, REL, TVP23C,
RORA, HELB, RGPD8, DIP2C-AS1, GK5, SORBS2, EGR1, NR4A1, RASGEF1B, UNC80, CARINH, ZNF483, SHPRH, ATXN1, RP11-9J18.1, RGPD6, MAGI2, RGPD5, SYTL4, ZNF562, SPATA31G1, ABCA5, SMAD2, N4BP2L2, ZNF532,
MBD5, CHD2, KLF2, TSHZ2, MIDEAS, RP11-274B21.1, LRCH3, HOOK3, COL4A3, FAM241A, ZNF445, PDLIM3, RUFY3, ZNF440, AC010240.2, KLRD1, SYNPO2, CSPG4P12, GTF2IRD2B, STARD9, ECHDC2, RP11-188C12.2, ANKRD44, SETBP1, PPP1R12B,
FRMD4A, AKR1B15, RIC3, TNRC6B, ZBTB20, MLYCD, WDR27, ZNF439, LINC02898, ZNF83, RP11-124L9.2, CA5B, ANKLE1, UTRN, ETF1P2, CYB5R4, ALPK1, MDM4, BTG2, ERVW-1, HLA-DQA1, ZNF417, GSDMB, LRRTM2, AL023806.1,
ZNF587B, PNISR, APOL4, NOPCHAP1, CPLANE1, AL136097.1, TACC1, ARMCX4, OLA1P3, RBM47, ZMAT1, ZNF277, PAPPA, FAM133B, CARD8, C2CD3, PHYKPL, ICA1L, KYNU, TRIM56, DLC1, PBX1, TRIM38, CGNL1, TSSC2,
AMN1, CATSPER2, PDE6A, POU5F2, RP11-455G16.1, PREX2, ABCA6, CNKSR3, SPDYE16, NIBAN3, NHSL2, ATXN7, FSIP2, ZNF37BP, CC2D2A, ARL17B, B4GALNT2, HSPD1P11, NFKBIZ, MYO9A, ATP9B, SHROOM4, SMG1, ZNF224, HIC1,
GRK3, UBAP1L, ZSCAN30, ITK, SPDYA, MYORG, ABCA8, LPP, ZFP14, IQCN, KIR3DX1, TTLL3, ALG11, BLTP1, MPV17L, ZNF26, RPAP2, ZNF891, KANSL1, AASS, BNC2, ZNF506, GOLGA2P5, GARRE1, NEDD4,
CHD9, CHST12, ZNF493, MEIS1, RP11-10O17.1, AGO3, STK33, COL4A4, OPHN1, TCAF2, ZNF587, POLR2J2, ZNF354B, INO80D, SLC27A5, RP11-347C12.1, C4BPB, WSB1, ATF3, CEP112, GADL1, RP11-226E21.4, EGR2, ZNF274, DPY19L3,
ABCA9, MAML2, ZNF519, ZNF160, SOCS3, TET2, FARP1, HLA-L, TPCN2, ITGA1, SPDYE15, PHF21B, CACNA1C, PLEKHG2, SLC22A5, CRYBB2P1, TCF4, PHC3, NPHP3, CCDC122, ZNF470, ABI2, RRBP1, PIGL, SMG1P1,
EFHC1, MTRFR, CACNB4, ANKRD36B, DPY19L2P2, MYO1F, ZNF292, SMARCA2, TEX9, TMEM212, CFAP70, TCF7, GALR1, KLF8, CLN5, TTC7B, SPDYE10, AKNA, ZNF548, MKRN5P, LRRC37A3, FOS, SPACA6, ASPA, ARL10,
ZNF577, NPIPB5, SLC35E3, FOSL2, IRF1, FAM120B, METTL21A, RBMS3, GCC2, BCAS3, MACF1, SPATA6L, PLA2R1, TIGD1, AF111168.1, FAM221A, ZNF670-ZNF695, FAM227A, FBXL20, KMT2A, ACSF3, TPM1, OGG1, RILPL2, GSG1
